CTU2 (Homo sapiens): relations recorded in curated interaction databases

CTU2 interacts with ACBD6 (BioGRID) [PMID 33961781]; AJUBA (BioGRID) [PMID 33961781]; APEX2 (IntAct/BioGRID) [PMID 28514442]; C1QA (BioGRID) [PMID 33961781]; CALCOCO2 (BioGRID) [PMID 33545068]; CCDC120 (IntAct/BioGRID) [PMID 28514442, 33961781]; CCN5 (BioGRID) [PMID 26186194]; CCNDBP1 (BioGRID) [PMID 26186194]; CCNF (BioGRID) [PMID 36114006]; CEP41 (BioGRID) [PMID 33961781]; CEP72 (IntAct/BioGRID) [PMID 28514442]; CFTR (IntAct) [PMID 36012204]; CHIT1 (BioGRID) [PMID 33961781]; CIAO1 (BioGRID) [PMID 23891004]; CIAO2B (BioGRID) [PMID 23891004]; CTU1 (IntAct/DIP/BioGRID) [PMID 19017811]; CUL3 (BioGRID) [PMID 35563538]; CYP4F8 (BioGRID) [PMID 33961781]; DNAL4 (BioGRID) [PMID 33961781]; ECM1 (BioGRID) [PMID 33961781]; EP300 (BioGRID) [PMID 33742100]; FAM174A (IntAct/BioGRID) [PMID 28514442, 33961781]; FAM219A (BioGRID) [PMID 26186194]; FAS (IntAct/BioGRID) [PMID 26186194, 28514442, 33961781]; FAXC (BioGRID) [PMID 33961781].
CTU2 interacts with FLII (BioGRID) [PMID 33961781]; HCST (BioGRID) [PMID 33961781]; HECTD1 (BioGRID) [PMID 33711283]; HSPA1A (DIP) [PMID 19017811]; HSPA1B (DIP) [PMID 19017811]; KCTD17 (BioGRID) [PMID 26186194]; KLHL20 (IntAct/BioGRID) [PMID 26186194, 28514442, 33961781]; LBHD1 (IntAct/BioGRID) [PMID 28514442, 33961781]; LDLRAD1 (BioGRID) [PMID 33961781]; MMS19 (BioGRID) [PMID 22678362]; MYCL (IntAct/BioGRID) [PMID 28514442, 33961781]; NBR1 (BioGRID) [PMID 33545068]; NFKBIA (BioGRID) [PMID 26186194]; OGT (BioGRID) [PMID 32994395]; PAFAH2 (BioGRID) [PMID 33961781]; PBXIP1 (BioGRID) [PMID 33961781]; PFDN4 (IntAct/BioGRID) [PMID 28514442, 33961781]; PLEKHA4 (BioGRID) [PMID 31091453]; POLM (IntAct/BioGRID) [PMID 28514442, 33961781]; PRAMEF9 (BioGRID) [PMID 33961781]; PRNP (BioGRID) [PMID 36543142]; PROSER2 (IntAct/BioGRID) [PMID 28514442]; RAB20 (BioGRID) [PMID 33961781]; RAB8B (IntAct/BioGRID) [PMID 28514442, 33961781]; RAP2A (BioGRID) [PMID 33961781].
CTU2 interacts with RGS20 (IntAct/BioGRID) [PMID 28514442]; RRAGA (BioGRID) [PMID 26186194]; RRAS (BioGRID) [PMID 33961781]; S100A6 (BioGRID) [PMID 33961781]; SCPEP1 (BioGRID) [PMID 33961781]; SLC5A5 (IntAct/BioGRID) [PMID 28514442]; SPHK1 (BioGRID) [PMID 33961781]; TAFA3 (IntAct/BioGRID) [PMID 28514442]; TENT5C (BioGRID) [PMID 32963011]; THUMPD3 (IntAct/BioGRID) [PMID 28514442, 33961781]; TINAG (IntAct/BioGRID) [PMID 28514442, 33961781]; TRIM67 (BioGRID) [PMID 36215168]; URM1 (IntAct/DIP) [PMID 19017811, 21209336]; UROS (BioGRID) [PMID 26186194]; VAPB (IntAct/BioGRID) [PMID 26186194, 28514442, 33961781]; VASP (BioGRID) [PMID 33961781]; WEE2-AS1 (BioGRID) [PMID 36168628]; ZMAT5 (IntAct/BioGRID) [PMID 28514442, 33961781]; ZNF414 (BioGRID) [PMID 33961781]; ZNF444 (BioGRID) [PMID 33961781].